Organism: Homo sapiens
Source: Enrichr library PFOCR Pathways 2023
Set type: genes read from a pathway figure of a published paper
Resource: https://pfocr.wikipathways.org/

Genes (20):
MTOR, EGFR, PTEN, VCAM1, TRAF1, CDK4, SOX10, C1RA, C1R, BRAF, KIT, TRAF2, CDK6, C1RB, BCL2, NRAS, TYR, ICAM1, TYRP1, MITF

Set: PMC4622872 F1
Study: PMC4622872
